Organism: Danio rerio
Source: FishEnrichr library Phenotype GeneRIF Predicted zscore
Set type: genes predicted for the term from their co-expression with genes already linked to it

Genes (81):
- angptl2b (angiopoietin like 2b)
- fgfr2 (fibroblast growth factor receptor 2)
- notch1b (notch receptor 1b)
- tfap2c (transcription factor AP-2 gamma (activating enhancer binding protein 2 gamma))
- mdka (midkine a)
- pdgfrb (platelet-derived growth factor receptor, beta polypeptide)
- ltbp3 (latent transforming growth factor beta binding protein 3)
- hspa12b (heat shock protein family A (Hsp70) member 12B)
- lama5 (laminin subunit alpha 5)
- flncb (filamin C, gamma b (actin binding protein 280))
- tnfrsf1a (tumor necrosis factor receptor superfamily, member 1a)
- vclb (vinculin b)
- yap1 (Yes1 associated transcriptional regulator)
- jupa (junction plakoglobin a)
- itga6b (integrin subunit alpha 6b)
- mmp14a (matrix metallopeptidase 14a (membrane-inserted))
- klf6a (KLF transcription factor 6a)
- notch2 (notch receptor 2)
- anxa3a (annexin A3a)
- piezo1 (piezo type mechanosensitive ion channel component 1 (Er blood group))
- plod1a (procollagen-lysine, 2-oxoglutarate 5-dioxygenase 1a)
- macf1a (microtubule actin crosslinking factor 1a)
- mmp2 (matrix metallopeptidase 2)
- tp63 (tumor protein p63)
- tgfb3 (transforming growth factor, beta 3)
- ahr2 (aryl hydrocarbon receptor 2)
- ccdc80 (coiled-coil domain containing 80)
- gna12a (G protein subunit alpha 12a)
- pdgfra (platelet-derived growth factor receptor, alpha polypeptide)
- zeb2a (zinc finger E-box binding homeobox 2a)
- dusp6 (dual specificity phosphatase 6)
- cav1 (caveolin 1)
- myo1cb (myosin Ic, paralog b)
- rock2a (rho-associated, coiled-coil containing protein kinase 2a)
- tgfb1a (transforming growth factor, beta 1a)
- net1 (neuroepithelial cell transforming 1)
- cnn2 (calponin 2)
- ppp2r3a (protein phosphatase 2, regulatory subunit B'', alpha)
- il6st (interleukin 6 cytokine family signal transduce)
- zbtb4 (zinc finger and BTB domain containing 4)
- foxc1a (forkhead box C1a)
- cdon (cell adhesion associated, oncogene regulated)
- vgll4b (vestigial-like family member 4b)
- mustn1b (musculoskeletal, embryonic nuclear protein 1b)
- igf2b (insulin like growth factor 2b)
- cyp26b1 (cytochrome P450 family 26 subfamily B member 1)
- mmp14b (matrix metallopeptidase 14b (membrane-inserted))
- jag1b (jagged canonical Notch ligand 1b)
- cd2ap (CD2 associated protein)
- col1a1b (collagen, type I, alpha 1b)
- zeb1b (zinc finger E-box binding homeobox 1b)
- col1a1a (collagen, type I, alpha 1a)
- itga5 (integrin subunit alpha 5)
- smad3a (SMAD family member 3a)
- foxc1b (forkhead box C1b)
- smad1 (SMAD family member 1)
- creb3l2 (cAMP responsive element binding protein 3 like 2)
- col18a1a (collagen type XVIII alpha 1 chain a)
- sparc (secreted protein, acidic, cysteine-rich (osteonectin))
- cdh2 (cadherin 2, type 1, N-cadherin (neuronal))
- ednraa (endothelin receptor type Aa)
- lum (lumican)
- myo18ab (myosin XVIIIA b)
- cldnb (claudin b)
- cavin1b (caveolae associated protein 1b)
- itgb1a (integrin subunit beta 1a)
- myo1ea (myosin IEa)
- itgav (integrin subunit alpha V)
- aqp3a (aquaporin 3a)
- foxo4 (forkhead box O4)
- hmcn2 (hemicentin 2)
- jam3b (junctional adhesion molecule 3b)
- hspb7 (heat shock protein family B (small) member 7)
- adgra2 (adhesion G protein-coupled receptor A2)
- tbx5a (T-box transcription factor 5a)
- twist3 (twist3)
- ntn2 (netrin 2)
- dlx3b (distal-less homeobox 3b)
- rhoua (ras homolog family member Ua)
- col12a1b (collagen, type XII, alpha 1b)
- tnnt2a (troponin T type 2a (cardiac))

Gene list: glomerular visceral epithelial cell migration
